Organism: Mus musculus
Source: Enrichr library MGI Mammalian Phenotype 2017
Set type: genes associated with a phenotype

Genes (10):
Ackr3 Adam19 Efna1 Efnb2 Egfr Gata4 Gja1 Hey2 Kras Plce1

Set: MP:0010594 thick aortic valve
